Organism: Homo sapiens
Source: Harmonizome dataset Pathway Commons Protein-Protein Interactions
Set type: interacting protein
Association: protein-protein associations from low-throughput or high-throughput protein-protein interaction data
Measurement: association by data aggregation

Genes (247):
AARS1, ABAT, ABCF1, ABI3BP, ACAA1, ACAD9, ACLY, ACO2, ACTB, ACTC1, ACTN1, ACTN4, AHNAK, ALDOA, ALDOC, ANP32A, ANP32B, ANXA2, ANXA6, AP3D1, APEX1, ARF1, ARHGAP1, ARPC4, ASNS,
ATIC, ATP2A2, ATP5F1B, BZW1, CAD, CAND1, CCT7, CDC73, CDK2, CDK5, CFL1, CHRAC1, CLIC1, CLTC, CLTCL1, CNDP2, COPA, COPG1, CS, CSE1L, CTSD, CTTN, CUL3, DAGLB, DCPH1,
DDX3X, DHX29, DHX9, DNM1L, DSP, DTD1, DYNC1H1, ECPAS, EEF1A1, EEF1A2, EEF1G, EEF2, EGFR, EIF4A1, EIF4G3, ENO1, ESYT1, ETFA, EZR, FASN, FERMT2, FIS1, FKBP1A, FLNA, FLNB,
G6PD, GANAB, GAPDH, GARS1, GPI, GSN, GTF3C4, HADHA, HADHB, HDHD5, HEBP2, HLA-B, HNF1A, HNF4A, HNRNPA2B1, HNRNPK, HPRT1, HSP90AA1, HSP90AB1, HSP90B1, HSPA1B, HSPA5, HSPA8, HSPA9, HSPB1,
HSPD1, HSPE1, HSPH1, HUWE1, HYOU1, IDH1, IDH2, INPP4B, IPO7, IQGAP1, JUP, KPNB1, KRT10, KRT18, KRT19, KRT77, KRT8, KYNU, LDHA, MARK2, MCM5, MDH2, MED14, MOGS, MTAP,
MTHFD1, MYH10, MYH9, NACA, NHERF1, NIF3L1, NME1, NME2, NPEPPS, NPM1, NSDHL, NUMA1, OPA1, OTUB1, OXSR1, P4HB, PABPC1, PC, PCBP1, PCK2, PDIA3, PDIA4, PFKL, PFKP, PFN1,
PGK1, PGM2, PHGDH, PKLR, PKM, PLCB3, PPP2R2D, PRDX1, PRDX2, PRDX3, PRDX6, PRKAR2A, PRKDC, PRPF8, PRXL2A, PSMA5, PSMA7, PSMB2, PSMC1, PSMC6, PSMD2, PSMD6, PUS1, PYGB, RAB10,
RAB1A, RAB7A, RACK1, RAN, RAP2C, RPL18, RPL31, RPLP0, RPS10, RPS11, RPS14, RPS16, RPS19, RPS2, RPS24, RPS25, RPS7, RTCB, RUVBL1, SARS1, SBDS, SEC22B, SEC23A, SF3B1, SHMT2,
SIN3A, SLC3A2, SPTAN1, SSBP1, SYNCRIP, SYNE1, TAGLN2, TIMM44, TKT, TMED10, TMEM120A, TMX1, TNIK, TNPO2, TPI1, TPM1, TRAP1, TRIM25, TRIM28, TUBA1A, TUBA1B, TUBA1C, TUBA3C, TUBB, TUBB1,
TUBB2A, TUBB3, TUBB4B, TXN, TYMS, UBC, UBE2H, UBE2L3, UGDH, VCL, VCP, VPS45, WDR1, XPO5, XRCC5, XRCC6, YBX1, YBX3, YWHAB, YWHAE, YWHAZ, ZNFX1

Gene list: GOT1
glutamic-oxaloacetic transaminase 1, soluble. Glutamic-oxaloacetic transaminase is a pyridoxal phosphate-dependent enzyme which exists in cytoplasmic and mitochondrial forms, GOT1 and GOT2, respectively. GOT plays a role in amino acid metabolism and the urea and tricarboxylic acid cycles. The two enzymes are homodimeric and show close homology. [provided by RefSeq, Jul 2008] (NCBI Entrez Gene Database, 2805)
Link: http://www.ncbi.nlm.nih.gov/gene/2805
